calcium-activated potassium channel activity (GO:0015269)
Caenorhabditis elegans, WormEnrichr library GO Molecular Function AutoRIF Predicted zscore

Set type: genes predicted for the term from their co-expression with genes already linked to it

Genes (200):
pde-4, unc-53, glc-3, dop-1, unc-58, trk-1, H10E21.5, lec-3, lim-9, C26D10.6, qui-1, twk-17, lev-10, jph-1, F54G2.1, gbb-1, F54C9.7, ptp-3, unc-43, marc-5, tbc-8, rpy-1, T12A7.2, ZK265.7, nep-11,
unc-41, unc-14, nrsn-1, F19C6.3, gpa-7, daf-5, kin-1, dgk-1, lge-1, glr-5, mec-18, C03H5.6, tax-6, pll-1, unc-36, nrx-1, mgl-2, cla-1, ccb-1, kcnl-1, unc-77, cmk-1, egl-19, olrn-1, ZC581.9,
egl-10, sipa-1, tag-180, aat-5, kcnl-3, sad-1, bug-1, lgc-58, Y54G2A.26, unc-80, nhr-157, F32B5.7, unc-104, nssp-70, gar-2, frm-3, klp-4, drn-1, lgc-56, camt-1, frm-8, K02F2.5, tpa-1, gpcp-1, dop-5,
F21D12.3, dmsr-8, F10E7.9, mgl-3, unc-7, npr-16, exp-2, ZK721.3, frpr-9, srsy-2, cest-19, npr-3, cfi-1, lgc-46, pitp-1, tmc-1, jnk-1, kin-2, slo-1, gbb-2, amt-3, cdka-1, unc-31, rgs-6, ptl-1,
npr-2, unc-79, pdfr-1, pdf-1, ilcr-1, unc-18, eat-4, shl-1, nlp-14, pde-1, apt-9, DH11.5, sbt-1, tom-1, dgk-3, ubc-17, unc-13, ncs-2, cha-1, clip-1, rbf-1, arcp-1, fmil-1, ncx-4, glb-25,
unc-2, cal-4, tbc-16, unc-1, snt-4, cpna-5, zfh-2, clh-2, nep-26, plc-1, sol-1, F28E10.1, madd-4, mfsd-6, mpz-1, acy-2, twk-2, rimb-1, lad-2, slo-2, kvs-3, ckr-1, W05H12.1, npr-7, lgc-39,
irld-2, unc-10, hif-1, dop-2, tyra-3, dgk-5, gar-1, nep-21, ckr-2, twk-39, nca-2, dmsr-1, syd-1, abts-3, lfi-1, K05F1.6, unc-25, lin-2, inx-1, unc-73, seb-3, VM106R.1, prhg-1, trp-2, T28D6.5,
dyn-1, T28D6.4, kcc-2, grk-2, aex-3, flp-1, egl-8, scd-2, F20A1.4, unc-9, ida-1, lin-14, daf-37, egl-21, cab-1, unc-103, cah-6, rhgf-1, sul-2, aexr-3, jip-1, egl-2, pghm-1, H11E01.3, mec-1
